Organism: Homo sapiens
Source: Harmonizome dataset COMPARTMENTS Curated Protein Localization Evidence Scores
Set type: cellular component
Association: protein-cellular component associations by integrating evidence from manual literature curation
Measurement: association by literature curation

Genes (39):
NDUFA11, NDUFA8, NDUFA9, NDUFS1, NDUFS2, NDUFS3, NDUFS4, NDUFS5, NDUFS6, NDUFS7, NDUFS8, NDUFA10, NDUFC1, NDUFC2, NDUFAB1, NDUFV3, NDUFV1, NDUFB11, NDUFA1, NDUFA3, NDUFA2, NDUFA12, NDUFA13, NDUFAF1, NDUFB9,
NDUFB8, NDUFB7, NDUFB6, NDUFB5, NDUFB4, NDUFB3, NDUFB2, NDUFB1, NDUFV2, NDUFA6, NDUFA7, COXFA4, NDUFA5, NDUFB10

Gene set: respiratory chain complex i
Respiratory chain complex I is an enzyme of the respiratory chain. It consists of several polypeptide chains and is L-shaped, with a horizontal arm lying in the membrane and a vertical arm that projects into the matrix. The electrons of NADH enter the chain at this complex. (Gene Ontology, GO_0045271)
